# Pancreatic D cell - Pancreas

Organism: Homo sapiens
Source: Enrichr library HuBMAP ASCTplusB augmented 2022
Set type: marker genes of a cell type
Resource: https://hubmapconsortium.github.io/ccf-asct-reporter/

Genes (102):
NRXN1, NEXMIF, BEX1, CHRNB2, ENPP2, RIMBP2, TMEM132D, NKX2-2, CELF3, GJD2, ST8SIA3, PEG3, NPTX2, TTR, KCNB2, PAK3, CHGA, ELAPOR1, PDZRN3, ST18, CACNA1B, SCGN, DPP6, PTPRN, TMEM200A,
BEND5, CFC1, GRIA2, SLC30A8, SERTAD4BP, SEZ6L, GDAP1L1, KCNMB2, INS, CTNND2, UCN3, SST, CPLX2, SLC8A3, GAD2, ABCC8, CHL1, GRIA3, G6PC2, RAB3C, DLK1, TNR, RAI2, SCG3, HMGCLL1,
RUNX1T1, PCDH17, CASR, DUSP26, CRYBA2, EDN3, ACTL6B, RFX6, SSTR3, LHFPL4, KCNH6, PCSK1, GRIA4, SLC2A2, INSM1, GCG, CADPS, ELAVL4, PGR, PHYHIPL, NOL4, SHISA6, SIM1, PPP1R1A, A1CF,
CELF4, SNAP91, UCHL1, NEUROD1, MAGEL2, RCAN2, SHISAL2B, RXRG, HEPACAM2, SYT4, UBE2QL1, SYP, TCEAL6, MYT1L, GC, CDH22, LRRTM3, KCNK16, PCSK2, HLF, KCNJ6, UNC79, SEMA6D, TMEM196, MYO3A,
KCNA5, STMN2
